Organism: Homo sapiens
Source: Harmonizome dataset TargetScan Predicted Conserved microRNA Targets
Set type: microRNA
Association: target gene-microRNA associations predicted using conserved miRNA seed sequences
Measurement: association by computational motif search

Genes (272):
MRS2, MTMR3, FBXO40, MGAT3, KMT5B, RWDD4, RSBN1, AGRN, MECR, MAGEB18, USP15, ENO2, SMC6, NEK2, TCF4, C3orf80, COL25A1, COL6A5, PRKX, PPP3R1, XYLT2, C5orf24, LARP4B, ABCB5, HBA2,
MCHR2, FOXD3, LURAP1L, TSHZ1, ZNF207, LTB4R, NIPA2, ADAT2, HBA1, TDG, C7orf33, EPC2, LOC100505549, RNASEL, VPS45, INAVA, SPIN3, FGFR1OP2, TWIST1, OSBPL6, TMX1, ERLIN1, EPB41L4B, MBNL2, SPRY1,
SOX6, FAM117B, COX19, SLC2A10, ATP2B3, APBB1, LGSN, ARHGEF10L, TIFA, ISL1, DNER, SLC18A2, PCNX1, SEL1L, SENP6, SOX4, ARK2N, TIMP2, SCN3B, GPANK1, TPBGL, PARD6B, NIT1, ELAVL1, NT5C2,
PSD3, SALL1, STX7, FAM53C, DMD, WDR77, SENP5, RNF214, TET1, H3-3B, ZMAT5, REPS2, MTMR9, BDNF, TMX3, EPS8, KHDRBS1, ABI3BP, EDEM3, TLE4, CAB39L, DPY19L3, SEMA4A, BASP1, ABCC9,
GSK3B, COPS3, ELF5, SESN1, OCLN, CHD6, TMEM170B, NCBP3, MED13L, HEG1, SHC3, ODF2, PANK3, ZNF629, NIBAN1, ELF2, BCORL1, MICOS10, DNM1L, PCDHA2, PCDHA1, RAD1, PCDHA3, PCDHAC1, PCDHAC2,
GID4, PCDHA13, RBFOX1, PCDHA9, PCDHA8, PCDHA12, PCDHA5, PCDHA11, PCDHA4, PCDHA7, PCDHA6, TP53INP2, PCDHA10, SMAD4, VTCN1, PRKD3, RARB, TENM4, ZCCHC3, NDFIP1, PTPRD, CNGA2, IRF6, SYPL2, OPRK1,
ZFP91, EN1, KCTD2, SOX11, ATF7, SPCS3, PRKAR1A, NPLOC4, CASK, ATP8B2, ZFP82, PRRT2, TUSC2, NSL1, WNT4, USP46, ATP2A1, SLC6A4, ZNF704, HOXA5, ATP2C1, ATPAF1, HNRNPA1, CCNY, ARID2,
ALX4, DNAJC15, TSC1, EXOC5, TGFB2, ZXDC, ZNF106, ZMYND11, ZNF449, CNTFR, WAC, VCP, MYLK3, WDR26, HDAC4, VPS13B, PRXL2B, ZDHHC9, NRIP1, CCDC141, FAM199X, ZDHHC21, GID8, TIAM1, EBF1,
BCAM, AAK1, SAMD4A, IPO9, ST8SIA1, MON2, FBXL20, BHLHE41, MYO10, ALPL, PPP1R16B, KANSL3, PCLO, PAK5, CEMIP2, ZFTRAF1, YAF2, ERO1B, UBXN7, LBH, LDLRAP1, SLC24A2, CSRNP3, NUFIP2, TMEM106B,
SAMD4B, COG5, MDM2, RNF43, CCSAP, SYNPO2, AMMECR1L, ATP7A, WDR82, IFFO2, TAOK1, RTL5, SPRY4, FZD3, DAB2IP, NR5A2, MARK2, TTL, STK4, CCDC117, ILDR2, KIAA1549L, PGRMC2, TP53INP1, MBNL3,
ETNK1, KATNAL1, NKX3-1, ENAH, STXBP5, PARVA, RRP15, NSD1, KCNK10, PLXNA1, HIC2, CCND2, WNK3, KSR2, DIP2B, PTPN14, LUZP1, HOOK3, SOX12, SF3B3, LIMD2, LPP

Set: hsa-miR-499a-5p
Link: http://www.targetscan.org/cgi-bin/targetscan/vert_70/targetscan.cgi?mirg=hsa-miR-499a-5p
